cis-regulatory region sequence-specific DNA binding
Xenopus tropicalis, Gene Ontology annotations

Binding to a specific upstream regulatory DNA sequence (transcription factor recognition sequence or binding site, located in cis relative to the transcription start site (i.e., on the same strand of DNA) of a gene transcribed by some RNA polymerase. Cis-regulatory sites are often referred to as a sequence motifs, enhancers, or silencers.

Identifier: GO:0000987
Parent terms: is a transcription cis-regulatory region binding
Child terms with annotated genes: RNA polymerase II cis-regulatory region sequence-specific DNA binding (856); RNA polymerase III cis-regulatory region sequence-specific DNA binding (5)
Aspect: molecular function
Further genes annotated only to more specific terms: 857
Evidence codes: IBA biological aspect of ancestor; IEA electronic annotation

Genes annotated directly (2):
- srf (serum response factor): enables, IEA
- yy1 (YY1 transcription factor): enables, IEA

Genes annotated directly: enables, IBA (7):
- ell (elongation factor RNA polymerase II)
- ell2 (elongation factor, RNA polymerase II 2)
- ell3 (elongation factor RNA polymerase II-like 3)
- foxn2 (forkhead box N2)
- isl2 (ISL LIM homeobox 2)
- jmjd8 (jumonji domain containing 8)
- ocel1.2 (occludin/ELL domain containing 1 gene 2)
